Disease: Scleroderma, Limited
Species: Homo sapiens
Database: DisGeNET, curated associations
UMLS: C0748540
Class: Disease or Syndrome

Associated genes (6):
- CAV1 (caveolin 1): score 0.30; ORPHANET; 1 papers
- CCR6 (C-C motif chemokine receptor 6): score 0.30; ORPHANET; 1 papers
- CCN2 (cellular communication network factor 2): score 0.30; ORPHANET; 0 papers
- HLA-DRB1 (major histocompatibility complex, class II, DR beta 1): score 0.30; ORPHANET; 0 papers
- IRF5 (interferon regulatory factor 5): score 0.30; ORPHANET; 1 papers
- KIAA0319L (KIAA0319 like): score 0.30; ORPHANET; 1 papers
